retinitis pigmentosa 35
Drosophila melanogaster, Alliance of Genome Resources disease annotations

A retinitis pigmentosa that has material basis in mutation in the SEMA4A gene on chromosome 1q22.

Identifier: DOID:0110357
Synonyms: RP35
Parent terms: is a autosomal dominant disease; is a autosomal recessive disease; is a retinitis pigmentosa
Evidence codes: IEA electronic annotation

Associated genes (1):
- Sema2a (Semaphorin 2a): implicated via orthology, IEA based on SEMA4A (Hsa)
